Transcription factor: Esrrb (estrogen related receptor, beta)
Species: Mus musculus
Database: DoRothEA, low-confidence levels D and E
Confidence scale: A (highest, curated) to E (lowest, predicted from motifs or co-expression)

Confidence E, positive mode of regulation (568):
2610028H24Rik 2700049A03Rik 4930550C14Rik 6430571L13Rik Abca7 Abcb9 Abcc4 Abcg1 Abhd12b Abhd3 Ace2 Acp3 Acss1 Acss2 Actc1 Actn3 Adcy2 Adgra2 Adipor1 Adora1 Afp Aif1l Aifm1 Aifm3 Ak3
Ak9 Akain1 Ankar Ankdd1a Ankrd16 Ankrd24 Anks1b Aoc2 Ap1b1 Apobec2 Apoe Arf1 Arhgap28 Asb11 Asb15 Asb16 Astn2 Atf1 Atoh8 Atp10b Atp5mc3 Atp6ap2 Atp6v0d1 Auh Aup1
Aurkc Batf Bcas2 Bin2 Blnk Bpifb1 Brpf3 Btk Btn2a2 Ca2 Cables2 Cacna1e Caln1 Camta1 Capn11 Capn8 Casp1 Casq1 Casq2 Ccdc68 Ccdc78 Ccdc8 Ccny Ccs Cd22
Cd53 Cdc25b Cdh16 Cdh20 Ceacam15 Ceacam9 Cenpi Cep295nl Cep76 Ces2a Ces2b Ces2c Ces2e Ces2f Ces2g Cfap70 Chi3l1 Chrd Chrm4 Cimap1d Ckmt1 Ckmt2 Clasp1 Clec4g Clk4
Clmb Cnot10 Cntrl Col6a1 Colq Coro2b Cpne1 Cpne5 Crb2 Cripto Cryga Crygs Crym Csrp3 Ctps1 Cxcl11 Cxcr1 Cyb5r1 Cytl1 D630003M21Rik Dand5 Dapk3 Dazap2 Dcaf10 Dedd2
Defb15 Defb22 Defb34 Dennd5a Depdc5 Des Dip2c Dlec1 Dmtn Dmxl2 Dnah12 Dnah3 Dnah9 Dnajb13 Dnajc5b Dnmt3b Dnmt3c Dnph1 Dok2 Dph3 Dpy19l4 Dusp10 Dusp26 Dym Dynlt3
E2f2 Eda2r Eif4ebp1 Eln Emc4 Emilin3 Eml2 Emp3 Enpep Epdr1 Epha10 Epm2a Esf1 Esrra Esyt2 Eva1a Exoc1 Exoc3l Fam181a Fam193b Fancg Farsa Fblim1 Fbrs Fbxl17
Fbxo2 Fbxo31 Fbxo40 Fer1l5 Fermt1 Fez2 Flg2 Fli1 Flna Flnc Fndc7 Frem2 Frmd3 Frmd6 Fscn2 Fxyd4 Fzd4 Gabrb1 Galnt14 Gatb Gcnt7 Ggnbp2 Gipr Gjb1 Gk
Gkap1 Glb1l Gnal Gpr155 Gpt2 Grap2 Gstt2 Gtf2ird1 H3c10 Hacl2 Hagh Hapln2 Hcrtr1 Hdac7 Heatr5a Helz Herpud1 Hfm1 Hhatl Hint1 Hmcn2 Hpcal1 Hprt1 Hspa9 Hspb3
Htr4 Ibtk Idi1 Ido2 Igfn1 Il17b Il1rn Il33 Inpp5j Itgam Itgax Itpr2 Itsn1 Jak1 Kars1 Katnbl1 Kcne4 Kcnh2 Kcnip4 Kcnn3 Kctd1 Kif21a Kirrel3 Klhl10 Klhl31
Kmt2e Krt73 Krt77 Krtap11-1 Lcn4 Ldb3 Ldhb Lgals9 Limk2 Lingo1 Lmbr1l Lmo7 Loxhd1 Lrch4 Lrig2 Lrit3 Lrrc1 Lrrc20 Lrrc27 Lrrc39 Lrrc7 Lrrtm3 Lsm12 Ltf Lyve1
Map2 Map3k14 Map3k15 Mapkap1 Marcksl1 Matn1 Mbd3l1 Mdn1 Med13 Mei1 Mfsd2b Mgat4a Mgat4b Mib1 Miga1 Mink1 Mlst8 Mpc2 Mpp2 Mrap2 Mroh7 Msi2 Msn Mtf2 Mx1
Mx2 Myh13 Myh14 Myh7b Mylk Myo18a Myo5a Myo6 Myo7a Myom1 Myoz2 Myoz3 Mypop Myrf Myrip Naa40 Nadk Ncf4 Nckap1l Ndufaf4 Ndufs2 Nectin4 Neto2 Niban1 Nkapd1
Nlrc3 Nlrc4 Nlrc5 Nlrp10 Nmt2 Npr1 Nucb2 Nup153 Obp2a Obp2b Obsl1 Oc90 Ooep Oprl1 Or13d1 Or13j1 Or51f1 Or51f1d Or51f1e Or5ar1 Or5c1 Or5m3 Or5m3b Or6b1 Or6p1
Or8b4 Or9i1 Or9i14 Or9i1b Or9q2 Osbpl10 Osbpl9 Oxt P2ry6 Pabpc4l Palm Pam Paqr7 Pcm1 Pcnx2 Pdcd4 Pde4c Pde6b Pdgfra Pdgfrb Pes1 Pex39 Pgam1 Pgc Pgghg
Pglyrp2 Phactr3 Phf6 Pi16 Pias2 Pik3c2b Pin4 Pipox Plod2 Plxna4 Plxnb3 Pola2 Polr3e Pou5f2 Ppfibp2 Ppp1r16b Ppp1r26 Ppp1r27 Ppp1r3a Ppp1r3e Ppp5c Prdm16 Psmc3ip Ptgir Ptgr1
Ptprn Pygl Rab1b Rab20 Rab30 Rabgap1l Rad23b Rara Rasal2 Rasgrp2 Rbm17 Rbpms2 Rcan1 Rcan2 Rcbtb2 Reep1 Rgs4 Rgs6 Rilpl1 Rimklb Ripk3 Ripor1 Rnf128 Rnf141 Rnf40
Rnf44 Rpl36al Rpn1 Rps6ka1 Rs1 Rsph6a Rttn Runx1t1 Rxfp4 Rxrb S100a14 S100a5 Samd4 Scgn Scn3a Scoc Scube3 Scyl1 Sdhd Sec11a Sec14l1 Sec14l4 Serpina1f Set Sf3b1
Sfi1 Sgca Sgcd Sgsm1 Sh2d4b Sh3bp5l Shank1 Shisa5 Sil1 Sipa1 Sirt6 Slc14a1 Slc16a13 Slc22a23 Slc25a4 Slc2a12 Slc2a4 Slc35g3 Slc37a4 Slc38a9 Slc41a3 Slc4a11 Slc4a3 Slc5a1 Slc5a9
Slc7a14 Slc9a1 Smad7 Smarcd3 Smlr1 Snx21 Spag9 Spg11 Spib Spink5 Spsb4 Srxn1 Ss18l1 Ssmem1 Star Steap2 Stpg2 Sulf1 Svil Syne1 Synpo Syp Syt2 Tab3 Taf7l
Taf7l2 Tbcel Tcf20 Tcf7 Tef Tenm4 Tex9 Tfr2 Tgm2 Tgm5 Th Thra Thrap3 Timm8b Tkt Tlcd3b Tldc2 Tmco4 Tmem161b Tmem269 Tmem74bos Tmprss3 Tmub1 Tnnt1 Tnr
Tnrc6a Tradd Traf5 Trf Trim50 Trmt44 Tsga10 Tsnax Ttc16 Ttc39b Tuba4a Tut1 Twist1 Txlna Tyrp1 Ube2s Ugt2a3 Unc5b Usp50 Vcf2 Wdfy3 Wdr35 Wdr59 Wfdc10 Wtap
Wwc2 Xkr6 Xkrx Xylt1 Zbtb7b Zc3h12d Zdhhc23 Zdhhc24 Zfp110 Zfp3 Zfp322a Zfp369 Zfp385b Zfp46 Zfp608 Zfp821 Zfp957 Zscan2
